microRNA set: Propranolol 
Species: Rattus norvegicus
Database: miEAA, SM2miR mature

microRNAs (34):
rno-miR-100-5p rno-miR-10a-5p rno-miR-125b-1-3p rno-miR-129-5p rno-miR-181c-5p rno-miR-183-3p rno-miR-184 rno-miR-192-5p rno-miR-204-3p rno-miR-212-3p rno-miR-290 rno-miR-291a-5p rno-miR-300-5p rno-miR-30b-3p rno-miR-30c-5p rno-miR-326-3p rno-miR-329-3p rno-miR-330-3p rno-miR-338-5p rno-miR-340-5p rno-miR-344a-3p rno-miR-345-3p rno-miR-34c-3p rno-miR-378a-5p rno-miR-381-3p
rno-miR-382-3p rno-miR-382-5p rno-miR-434-3p rno-miR-466b-5p rno-miR-466c-5p rno-miR-483-3p rno-miR-551b-3p rno-miR-743b-3p rno-miR-877
